# aspartate 1-decarboxylase activity

Organism: Escherichia coli K-12
Source: Gene Ontology annotations
Aspect: molecular function
Evidence codes: EXP inferred from experiment; IBA biological aspect of ancestor; IEA electronic annotation

Catalysis of the reaction: L-aspartate = beta-alanine + CO2.

Genes annotated directly (1):
- panD (aspartate 1-decarboxylase proenzyme): enables, EXP PMID:6767707; IEA; IBA

Identifier: GO:0004068
Parent terms: is a carboxy-lyase activity
